# HCC1806

Organism: Homo sapiens
Source: Enrichr library DepMap WG CRISPR Screens Sanger CellLines 2019
Set type: genes whose CRISPR knockout reduces the fitness of a cancer cell line
Resource: https://depmap.org/

Genes (438):
ACIN1, ACO2, ACSL3, ACTB, ACTR1A, ACTR3, ADAR, AGAP6, AKTIP, ALG10B, AMD1, ANAPC15, ANLN, AP3S1, APIP, ARF1, ARPC2, ASF1A, ATAD5, ATL2, ATP1B3, ATP5PB, AZI2, BARD1, BCAP31,
BDNF, BIRC2, BIRC6, BLM, BNIP3, BOD1L1, BRAP, BUD13, C11orf58, C19orf25, C9orf78, CA5A, CAB39, CALM2, CAMLG, CAND1, CBX3, CCAR1, CCDC12, CCDC144NL, CCDC174, CCDC51, CCDC86, CCZ1B, CD2BP2,
CDC50A, CDCA5, CDK12, CENATAC, CENPT, CEP192, CEP55, CFAP20, CFLAR, CHMP1B, CHMP5, CLASRP, CLEC18B, CNOT1, CNOT11, CNOT2, CNOT9, COG3, COG4, COG8, COMMD8, COQ10B, COX8A, COXFA4, CRIPTO,
CTAG1B, CTDSPL2, CTPS1, CUL1, CXXC1, CYCS, CYFIP1, DCP2, DDA1, DDI2, DDX11, DDX3X, DDX42, DDX51, DEFB129, DEPDC1, DHX35, DLD, DLST, DMRTB1, DNAJB6, DNAJC9, DOHH, DPY30, DROSHA,
EAPP, EDF1, EEF1G, EFR3A, ELOF1, EMC3, EMC7, ERCC6L, ERI1, FAR2, FCGR1A, FDPS, FIBCD1, FITM2, FMC1-LUC7L2, FNBP4, FNTB, FPGS, FTSJ3, FUBP1, FZR1, GABPB1, GAGE12H, GAR1, GART,
GET1, GET3, GET4, GFPT1, GGNBP2, GIGYF2, GLE1, GMNN, GOLGA8M, GOLT1B, GPATCH1, GRAPL, GTF2IRD2, GTF2IRD2B, GTF3C3, GTF3C4, H3C11, H3C15, HAPSTR1, HEPN1, HEXIM1, HGS, HMGB1, HMHB1, HNRNPF,
HNRNPM, HSPD1, HUS1, HUWE1, IDI1, IFNA21, IGLON5, IKBKG, IMPDH2, ING3, INTS10, INTS12, INTS13, INTS15, INTS5, IPPK, IST1, ITPK1, IVNS1ABP, JMJD6, JUNB, KANSL1, KEAP1, KGD4, KIF14,
KIF20A, KIF22, KRTAP5-3, KRTAP5-5, KRTAP5-8, KRTAP9-2, LARP7, LCE2B, LEO1, LEPROTL1, LGALS9, LGALS9C, LIAS, LIN7C, LLPH, LRRC37A3, LUC7L2, MAD2L1BP, MAP3K7, MBD3L3, MBTPS1, MBTPS2, MCPH1, MEAF6, MED12,
MED19, MED26, MED29, METAP2, METTL15, MICOS10, MRPL45, MT1B, MTPAP, MTRF1L, MUS81, MYBL2, NAA30, NAA38, NASP, NBAS, NCBP3, NCDN, NCOA5, NDC1, NDUFA11, NDUFA5, NDUFA8, NDUFAB1, NDUFB10,
NDUFB7, NDUFS5, NELFE, NFKBIA, NFYB, NGLY1, NOC4L, NOP53, NOSIP, NSMCE1, NSMCE2, NSMCE3, NSMCE4A, NSRP1, NUP188, NUP58, NXT1, OAZ1, OGA, OGDH, OSBP, OTUB1, OTUD5, PAF1, PAXBP1,
PDAP1, PDCD6IP, PDCL3, PDSS1, PERP, PFAS, PFDN1, PGAP6, PIGC, PLA2G10, PLEKHM1, PNISR, POLR1D, POLR1E, POLR1G, POLR2M, POLR3D, POTEG, PPHLN1, PPIE, PPIL1, PPP1CA, PPP2CA, PPP2R5C, PPP4R2,
PPP4R3A, PQBP1, PRAMEF7, PRB1, PRCC, PRDX3, PRKRA, PRKRIP1, PRP4K, PRRC2A, PSMC5, PSMD8, PSMF1, PTBP1, RAB18, RAB1B, RAB28, RAB6A, RAB7A, RAD9A, RALBP1, RANBP2, RASA4B, RBM10, RBM18,
RBM28, RBM33, RBM48, RDM1, RFC1, RFK, RFPL2, RMI1, RNF103-CHMP3, RNF11, RNF145, RNF31, RNF4, RPAIN, RPRD1A, RPS19BP1, RUMY4, SART1, SASS6, SCAP, SDHB, SDHD, SFSWAP, SGO2, SHQ1,
SINHCAF, SKA3, SKAP2, SLC20A1, SLC25A33, SLC25A5, SLC4A7, SLTM, SLX4, SMS, SNAP23, SNAPIN, SNIP1, SNRNP48, SNRPA, SNRPC, SNX14, SPAG5, SPANXA2, SPNS1, SPOP, SREK1, STAMBP, STEEP1, STIL,
SUCLA2, SUCLG1, SUMO2, SUPT4H1, SUZ12, SYT15, TACC3, TADA2A, TAF1D, TBC1D20, TBCC, TBL1XR1, TBP, TCEAL7, TCERG1, TEKT4, TFDP1, THAP11, TIMM17A, TIMM23, TIPARP, TLK2, TMSB4Y, TMX2, TNPO1,
TOE1, TOR1AIP2, TRA2B, TRAF2, TRIM37, TRIM49, TRIM61, TRPM7, TSC22D2, TTF1, TYMS, UBA3, UBE2N, UBE2S, UBR5, UCHL5, UMPS, UPK3BL1, UQCRH, UQCRQ, USE1, USP17L10, USP7, USP8, USP9X,
VEZT, VHL, VPS16, VPS29, VPS35, VPS36, VPS37A, VPS39, VPS41, VPS72, VRK1, WAC, WBP1, WBP4, WDR46, WDR7, WDR83, WNK1, XRN1, YLPM1, YPEL5, YWHAE, YY1, ZC3H18, ZC3H4,
ZMAT2, ZMAT5, ZNF143, ZNF273, ZNF486, ZNF519, ZNF559, ZNF638, ZNF705D, ZNF705G, ZRANB2, ZRSR2, ZZZ3
